Gene set: LIMK1
Species: Homo sapiens
Database: Harmonizome dataset NURSA Protein-Protein Interactions
Description: LIM domain kinase 1. There are approximately 40 known eukaryotic LIM proteins, so named for the LIM domains they contain. LIM domains are highly conserved cysteine-rich structures containing 2 zinc fingers. Although zinc fingers usually function by binding to DNA or RNA, the LIM motif probably mediates protein-protein interactions. LIM kinase-1 and LIM kinase-2 belong to a small subfamily with a unique combination of 2 N-terminal LIM motifs and a C-terminal protein kinase domain. LIMK1 is a serine/threonine kinase that regulates actin polymerization via phosphorylation and inactivation of the actin binding factor cofilin. This protein is ubiquitously expressed during development and plays a role in many cellular processes associated with cytoskeletal structure. This protein also stimulates axon growth and may play a role in brain development. LIMK1 hemizygosity is implicated in the impaired visuospatial constructive cognition of Williams syndrome. Alternative splicing results in multiple transcript variants encoding distinct isoforms.[provided by RefSeq, Feb 2011] (NCBI Entrez Gene Database, 3984)
Link: http://www.ncbi.nlm.nih.gov/gene/3984
Set type: interacting protein
Association: protein-protein associations by co-occurrence of proteins in complexes recovered using IP-MS
Measurement: protein complex by immuno-precipitation followed by mass spectrometry

Genes (6):
- USP10 (ubiquitin specific peptidase 10)
- DIAPH1 (diaphanous related formin 1)
- PSMF1 (proteasome inhibitor subunit 1)
- ACTBL2 (actin beta like 2)
- CUL1 (cullin 1)
- CAPRIN1 (cell cycle associated protein 1)
